# pyrimidine dimer repair by nucleotide-excision repair

Organism: Mus musculus
Source: Gene Ontology annotations
Aspect: biological process
Evidence codes: IEA electronic annotation; IMP mutant phenotype; ISO sequence orthology

The repair of UV-induced T-T, C-T, and C-C dimers by the recognition and removal of the damaged DNA strand from the DNA helix as an oligonucleotide. The small gap left in the DNA helix is filled in by the sequential action of DNA polymerase and DNA ligase.

Genes annotated directly (4):
- Ercc1 (excision repair cross-complementing rodent repair deficiency, complementation group 1): acts upstream of or within, IMP (occurs in epiblast cell) PMID:10454634
- Hmgn1 (high mobility group nucleosomal binding domain 1): acts upstream of or within, IMP PMID:12660172
- Sirt1 (sirtuin 1): involved in, IMP PMID:21149730; IEA; ISO
- Xpc (xeroderma pigmentosum, complementation group C): acts upstream of or within, IMP PMID:17049932

Identifier: GO:0000720
Parent terms: is a nucleotide-excision repair; is a pyrimidine dimer repair
